Organism: Homo sapiens
Source: Harmonizome dataset GO Biological Process Annotations
Set type: biological process
Association: gene-biological process associations from curated gene annotations
Measurement: association by literature curation

Genes (18):
AURKA, BBS4, C2CD3, CEP83, CHAMP1, CRIPT, DIAPH1, DVL1, GSK3B, HOOK3, HTR2A, KLHL21, MAPRE1, MID1, MID2, PCM1, SNX10, STIL

Gene set: protein localization to cytoskeleton
A process in which a protein is transported to, or maintained in, a location within the cytoskeleton. (Gene Ontology, GO_0044380)
Link: http://amigo.geneontology.org/amigo/term/GO:0044380
